Set: PMC8987207-DataSheet 1.xls-TF Targets Fig 2A-E2A DN3 ChIP-seq TCF3
Species: Homo sapiens
Database: Enrichr library Rummagene transcription factors
Study: PMC8987207
Set type: gene sets mined from supplementary tables of open-access papers
Resource: https://rummagene.com/

Genes (563):
AANAT, ABHD10, ABI3, ABRA, ACACB, ACOXL, ACSF3, ACSL5, ACVR2A, ADAMTS14, ADCY7, ADGRL3, ADIPOQ, AFF1, AK2, AK5, AKAP12, ALDH3B1, ALDH7A1, ALOX5AP, AMMECR1, AMOTL2, ANGPT1, ANK1, ANKAR,
ANKRD28, ANKRD60, ANO2, ANO6, ANTXR1, ANXA2, ANXA2P2, AQP4, ARFGAP2, ARHGAP15, ARID1B, ARL5C, ARPP21, AS3MT, ASB1, ASRGL1, ATF7, ATL2, ATOH8, ATP12A, ATP7A, ATP7B, AUH, AUTS2, AXIN2,
AZIN1, B3GNT7, B4GALT1, B4GALT5, BARD1, BAZ2B, BBX, BCAT1, BCL11A, BCL2L11, BIRC5, BMP7, BORCS8-MEF2B, BRDT, BRI3, BTG2, BZW2, CACNB4, CACNG2, CAMK2G, CAP2, CARD10, CARTPT, CBFA2T3, CBS,
CBX4, CCDC3, CCDC88B, CCN1, CCND3, CD200, CD3E, CD44, CD82, CDC27, CDK20, CDK5RAP2, CDK8, CDKN1C, CDS2, CDV3, CEP57L1, CFAP251, CFAP53, CHAD, CHL1, CHRAC1, CIBAR2, CLEC16A, CLMN,
CLVS1, CMC1, COG1, COX4I1, CPSF4L, CR2, CREBBP, CRYBA4, CSF2RA, CSPG4, CTNNA1, CUX1, CXCR5, CYP11A1, CYP26A1, CYP27A1, CYTH4, DDIT4, DEPDC7, DET1, DGAT2L6, DHCR7, DHX40, DIRAS2, DLC1,
DLST, DMD, DNAAF5, DNMBP, DOCK2, DPY19L1, DSCAM, E2F2, ECD, EDN2, EEF2K, EEIG1, EFCAB9, EFCC1, EFNB1, EGR3, EIF4ENIF1, ELMO1, EMC3, EMID1, ENDOU, ENGASE, ENPP5, EPHA2, EPHA7,
EPHB1, ERGIC2, ERH, ERRFI1, ESRP2, ETS1, ETV1, FAM117A, FAM163B, FAM174A, FAM178B, FARS2, FBLN1, FBXL12, FBXL17, FBXO15, FBXO32, FBXO34, FBXO47, FBXW4, FGFR2, FKBP3, FOXK1, FUT8, FXYD4,
G6PC1, GAL, GALK1, GALNT2, GAS2L3, GDI2, GFI1B, GFRA4, GGH, GNA15, GNG4, GNL3L, GPER1, GPR25, GRAMD2B, GRIFIN, GRTP1, GSDMC, GSE1, GTF2H1, GTSF1L, GULP1, HACD4, HAPLN1, HCK,
HDAC4, HDHD5, HELZ, HEMK1, HES1, HEXB, HIF1A, HIVEP2, HIVEP3, HMGB2, HNRNPLL, HRH3, HS2ST1, HSPA4, ID2, IDH2, IFNGR2, IGSF10, IGSF3, IL1RAPL1, INTS1, IRF2BP2, ITGA11, ITGA6, ITGA8,
ITGA9, ITPR1, ITPR2, IYD, IZUMO1, JAG1, JAG2, JAKMIP1, JARID2, JDP2, JPT1, KALRN, KBTBD8, KCNH5, KCNN2, KCNV2, KCTD16, KDR, KHDRBS1, KLHL10, KLHL15, KLHL4, KLHL42, KSR1, LAD1,
LAG3, LARGE1, LCTL, LEP, LETM2, LIMCH1, LMO7, LMX1A, LMX1B, LPXN, LRIG1, LRP11, LRP5, LRRC28, LRRK1, LTBP4, LY75, LY75-CD302, LY96, LZTS3, MAD1L1, MAFB, MAGI2, MAK, MALT1,
MAN1A2, MCF2L, MDGA1, MDGA2, MEF2B, MESD, METTL27, MEX3C, MFSD11, MGAT4A, MGAT5, MICAL2, MINK1, MMADHC, MOCS1, MRC1, MRPS10, MRPS26, MSH4, MT-ND1, MT-ND5, MTCH1, MTG2, MTHFD1L, MTM1,
MTMR7, MTOR, MUC13, MYCN, MYLIP, MYMK, NAA20, NAXD, NCOA1, NDST1, NDST4, NEFH, NELL1, NFIX, NINJ2, NOTCH3, NPFFR2, NPY2R, NRF1, NRP1, NT5C2, NTF3, NTRK2, NXPH1, NYX,
ODAD1, OPALIN, OPHN1, OSBPL9, OXCT1, P4HA2, PAG1, PAK1IP1, PAK3, PCTP, PDGFB, PDIA4, PDIA5, PDIA6, PDSS2, PEX2, PGF, PGK1, PGK2, PGPEP1L, PI4KB, PIGY, PIK3C2A, PIK3R5, PITPNB,
PJA1, PKIG, PLEKHA1, PLEKHF2, PLXDC1, PLXDC2, PODXL2, POLL, POLR2F, POLR3K, POU4F1, PPM1H, PPP1R9B, PPT1, PPTC7, PRDX4, PREX1, PRG2, PRKAA2, PRKCB, PRMT5, PROCA1, PRODH, PROK2, PROX1,
PRRC2B, PRSS38, PSAP, PSAT1, PSD3, PSMD4, PSMD9, PSMG1, PTP4A3, PTPN14, PTPRE, PTPRJ, PTPRN2, QPRT, QSOX2, RAB10, RAB11FIP4, RAB3IP, RABGGTA, RAD51B, RALGDS, RALGPS2, RASGRF1, RBM38, RDH10,
REXO1, RFX5, RGS10, RGS14, RNF128, ROBO1, RP1, RPAP3, RPL31, RPP21, RPS4X, RTL5, RYR1, SAMD9L, SARDH, SASH1, SCGB1A1, SCN11A, SCNN1B, SCYL1, SDHB, SELPLG, SENP2, SEPSECS, SERTAD2,
SFI1, SGMS2, SHISA2, SHQ1, SIPA1L1, SLA2, SLC12A2, SLC13A4, SLC16A1, SLC16A5, SLC35B1, SLC35B3, SLC37A1, SLC3A1, SLC44A1, SLC5A9, SLC60A1, SLC66A3, SLC6A6, SLC7A3, SLC9A9, SLCO5A1, SLK, SMAD1, SMAP2,
SMO, SOCS3, SORBS2, SOX2, SPATS1, SPO11, SRSF3, SSBP3, SSH1, SSH2, ST6GALNAC5, STARD9, STAT3, STC1, STIM1, STMN2, STX8, SULF1, SVIL, SYF2, SYT13, TAF1B, TAMALIN, TAOK1, TBC1D1,
TBC1D22A, TBC1D23, TBKBP1, TCF7, TECRL, TGFBR2, TGM2, THBS4, TIAM1, TIMD4, TJP2, TLCD5, TLE3, TLE4, TLE6, TMED8, TMEM115, TMEM164, TMEM170A, TMEM182, TMEM204, TMEM212, TMEM215, TMEM50B, TMPRSS6,
TMSB4X, TNFRSF1A, TNFSF11, TNFSF14, TNK2, TNNT2, TNS3, TOX2, TOX3, TPST2, TPT1, TPT1P8, TRADD, TRAF2, TRAK1, TRAT1, TRIM29, TRIM33, TRIP6, TRO, TRPT1, TRPV4, TSPAN8, TTYH3, TUBB3,
TULP1, UACA, UBE2U, UBL3, UBTD2, UNC13B, UNC5A, UNC5CL, UQCC1, URB2, USP39, USP42, USP7, UTY, VAC14, VAMP1, VRK1, VWA3B, VWF, WDFY3, WFS1, WNT9B, XBP1, XKR4, XPA,
XPO4, XRCC6, YBX1, YBX3, ZAP70, ZAR1L, ZBTB10, ZBTB4, ZC3H12A, ZCCHC7, ZDHHC15, ZFP36L2, ZSCAN10
